# Bcl7a

Organism: Mus musculus
Source: miEAA, miRTarBase mature

microRNAs (2):
- mmu-miR-34b-5p
- mmu-miR-541-5p
